Phenotype: decreased muscle cell glucose uptake
Species: Rattus norvegicus
Database: Rat Genome Database, Mammalian Phenotype annotations
Description: reduced ability of muscle cells to take in glucose
Identifier: MP:0030022
Synonyms: impaired muscle cell glucose uptake; reduced muscle cell glucose uptake
Parent terms: is a decreased cellular glucose uptake; is a abnormal muscle cell glucose uptake

Genes whose perturbation gives this phenotype (1):
- Tbc1d1 (TBC1 domain family member 1): PMID:28808062
